rDNA heterochromatin
Homo sapiens, miEAA, miRPathDB GO Cellular component mature

microRNAs (7):
hsa-miR-181b-5p, hsa-miR-181c-5p, hsa-miR-331-3p, hsa-miR-3915, hsa-miR-3928-3p, hsa-miR-449a, hsa-miR-625-5p
